Mustard Gas
Homo sapiens, Harmonizome dataset CTD Gene-Chemical Interactions

Link: http://ctdbase.org/detail.go?type=chem&acc=D009151
Set type: chemical
Association: gene-chemical associations by manual literature curation
Measurement: association by literature curation

Genes (183):
AAK1, ACE, ACHE, AHNAK, ALB, APCS, ARHGAP12, ARHGAP21, ATF2, ATM, BAD, BAX, BCL2, BCLAF1, BRCA2, C3, CALM1, CANX, CASP2, CASP3, CASP6, CASP7, CASP8, CASP9, CAT,
CCAR2, CCDC86, CCL11, CCL2, CCL3, CCL4, CCL5, CD63, CD93, CHEK1, CHEK2, CSF2, CSF3, CTNNA1, CTNND1, CXCL8, CYCS, DFFA, DKC1, DNAJC2, EEF2K, EGF, EIF2A, EIF4G1, EIF5B,
EPB41L1, EPPK1, EPS8L2, FADD, FAS, FASLG, FN1, G6PD, GAPDH, GSR, GTF2F1, H2AX, HACD3, HDGF, HMOX1, HSPB1, HUWE1, IFNG, IKBKB, IL10, IL13, IL1A, IL1B, IL4, IL5,
IL6, ILF3, IRF2BPL, ITGA6, ITGB4, IVL, KPNA3, KRT1, KRT10, KRT14, KRT16, KRT17, KRT19, KRT5, KRT6B, LAMA1, LAMA3, LAMA5, LAMB3, LAMC2, LARP1, LGALS7, LIG1, LMNA, LORICRIN,
LRRC8C, MAP2K3, MAP2K4, MAP2K6, MAP2K7, MAPK1, MAPK14, MAPK3, MAPK8, MAPK9, MAPKAPK2, MCM3, MDC1, MFAP1, MICA, MMP9, MPG, MPO, MYO18A, NAP1L4, NDRG2, NECTIN1, NFKBIA, NOS2, NOS3,
NSUN2, NUCKS1, PARP1, PCNA, PDHA2, PKP3, PLAU, PLEC, POMC, PPP1R13L, PPP6R3, PRKAR2A, PROM2, PRRC2C, PTGS1, PTGS2, RAD51, RAF1, RANBP3, RB1, RBM10, RBM39, RELA, RPLP1, RPS6,
RPS6KA1, RPS6KA5, SACK1H, SCAF1, SDAD1, SF1, SF3B2, SFN, SFTPD, SLC4A1AP, SLK, SMARCC1, SNRNP70, SOD2, SPAG9, SQSTM1, SRRM1, SRRM2, SRSF9, SSRP1, ST13, TAC1, TGFB1, TJP2, TMPO,
TNF, TNK1, TP53, TP53BP1, TRA2A, TRIP10, TRPM2, YJU2
